TAK-715
Homo sapiens, DSigDB

Evidence: kinase inhibitor profiling, LINCS panel

Targets (37):
- KIT (KIT proto-oncogene, receptor tyrosine kinase): 5.6% of control activity at 10uM
- TGFBR1 (transforming growth factor beta receptor 1): 1.8% of control activity at 10uM
- TNIK (TRAF2 and NCK interacting kinase): 5.5% of control activity at 10uM
- CDC42BPG (CDC42 binding protein kinase gamma): 15.0% of control activity at 10uM
- CSNK1D (casein kinase 1 delta): 2.0% of control activity at 10uM
- NLK (nemo like kinase): 4.0% of control activity at 10uM
- ABL1 (ABL proto-oncogene 1, non-receptor tyrosine kinase): 4.6% of control activity at 10uM; 8.7% of control activity at 10uM; 13.0% of control activity at 10uM; 3.0% of control activity at 10uM
- STK32B (serine/threonine kinase 32B): 7.0% of control activity at 10uM
- CIT (citron rho-interacting serine/threonine kinase): 0.5% of control activity at 10uM
- EGFR (epidermal growth factor receptor): 0.4% of control activity at 10uM; 3.8% of control activity at 10uM; 5.2% of control activity at 10uM; 5.4% of control activity at 10uM
- ACVR1B (activin A receptor type 1B): 4.6% of control activity at 10uM
- SRC (SRC proto-oncogene, non-receptor tyrosine kinase): 14.0% of control activity at 10uM
- DDR1 (discoidin domain receptor tyrosine kinase 1): 2.8% of control activity at 10uM
- MAPK14 (mitogen-activated protein kinase 14): 0.6% of control activity at 10uM
- MINK1 (misshapen like kinase 1): 8.4% of control activity at 10uM
- MAP2K5 (mitogen-activated protein kinase kinase 5): 5.2% of control activity at 10uM
- CSNK1A1 (casein kinase 1 alpha 1): 2.6% of control activity at 10uM
- ERBB4 (erb-b2 receptor tyrosine kinase 4): 2.8% of control activity at 10uM
- MAPK9 (mitogen-activated protein kinase 9): 0.0% of control activity at 10uM
- HUNK (hormonally up-regulated Neu-associated kinase): 15.0% of control activity at 10uM
- MAPK10 (mitogen-activated protein kinase 10): 0.0% of control activity at 10uM
- RPS6KA6 (ribosomal protein S6 kinase A6): 4.3% of control activity at 10uM
- BMPR1B (bone morphogenetic protein receptor type 1B): 14.0% of control activity at 10uM
- COQ8A (coenzyme Q8A): 0.2% of control activity at 10uM
- STK36 (serine/threonine kinase 36): 4.8% of control activity at 10uM
- RIPK2 (receptor interacting serine/threonine kinase 2): 1.2% of control activity at 10uM
- COQ8B (coenzyme Q8B): 2.2% of control activity at 10uM
- MAPK11 (mitogen-activated protein kinase 11): 0.0% of control activity at 10uM
- GAK (cyclin G associated kinase): 4.4% of control activity at 10uM
- MAP3K20 (mitogen-activated protein kinase kinase kinase 20): 9.4% of control activity at 10uM
- STK32A (serine/threonine kinase 32A): 9.0% of control activity at 10uM
- ACVR1 (activin A receptor type 1): 9.6% of control activity at 10uM
- CSNK1E (casein kinase 1 epsilon): 0.1% of control activity at 10uM
- MAP4K4 (mitogen-activated protein kinase kinase kinase kinase 4): 1.0% of control activity at 10uM
- YES1 (YES proto-oncogene 1, Src family tyrosine kinase): 5.6% of control activity at 10uM
- CSNK1A1L (casein kinase 1 alpha 1 like): 1.3% of control activity at 10uM
- MAPK8 (mitogen-activated protein kinase 8): 0.3% of control activity at 10uM
